Organism: Homo sapiens
Source: Harmonizome dataset TargetScan Predicted Conserved microRNA Targets
Set type: microRNA
Association: target gene-microRNA associations predicted using conserved miRNA seed sequences
Measurement: association by computational motif search

Genes (510):
C1GALT1, PKD2, CSMD3, IP6K3, PPP3R1, NPC2, CAPN6, NAPEPLD, RAPH1, SLC7A1, AMZ1, CDC26, SAMD9, UCHL5, DIPK2A, CDC50B, ANAPC1, MYO1C, COX8A, OCM2, STYX, OCM, IPO8, PDS5A, UBQLN1,
SPAG9, PSMC2, CAMK2D, SNAPC1, SRSF6, FCHO2, SMCO1, RBM47, DLL4, SVIP, RIMS3, FOXF1, EIF4G2, LPP, MMRN2, BEAN1, FHL1, USH2A, ILF3, PDK3, USP49, ATP2C1, WASF3, DLG4, MYBPC1,
GLTP, ACAT1, TMEM174, KCNA2, SLC44A5, HIPK1, KCNC1, SCUBE2, DYRK1A, PALD1, VSIG4, ZC3H10, ADGRD1, SH2D1B, NDRG3, PCGF6, STAT3, EIF5B, TTLL12, ZEB1, NTRK2, PAQR9, CALM2, MN1, ENAH,
IRF6, GOLM2, SYNPO2L, TMEM121B, FAF2, PLP2, TACO1, ANAPC7, COL12A1, ADGRL3, RPP14, DICER1, ITGA10, OXSR1, CHPF2, COL4A4, FAM120A, KSR1, CA7, ZNRF1, ADGRL2, CPEB2, ANK2, HS3ST4, ZBTB38,
RAB5A, CDK9, CDC42SE2, PLXNA4, DCTN1, TCF12, LRRC8B, PLEKHO2, LEP, LPCAT3, UBTF, TMEM33, BSDC1, IRF2, KCTD15, ZSCAN2, LENG8, SEC22B, ARID2, MED15, ARK2C, PXYLP1, UQCR10, RAB5C, GDI1,
JMJD6, CHURC1, ZNFX1, SLC29A1, SH3GLB2, AR, ST6GALNAC2, CLIC5, ALCAM, TWIST1, SPTBN2, PATL1, ZDHHC5, RAP1B, YPEL1, MAP1B, SF1, SH2B3, JOSD1, CCDC88A, SNED1, DCX, PLD5, PMCH, GABRB2,
ANTXR2, COXFA4L3, PHIP, PRKG1, PAFAH1B1, KCNAB1, DDX17, LRRTM2, SOAT1, AP3M1, ACSL1, MYD88, ONECUT2, NAP1L1, FBXO11, GPR12, SLC14A2, EPG5, CA12, YLPM1, SPRYD7, PCDH7, STK4, NCKAP5L, CELSR1,
PCYT1B, ESCO2, PRPSAP2, ACTN1, XPO4, CCDC3, SDC1, KIF21A, SMURF1, VAV2, KIAA0232, C1QTNF1, RAB5B, RMND5A, FIGNL2, APBB2, UBXN1, LRRN1, DAG1, SGSM2, ARK2N, ARHGAP28, MAP7D3, TMEM74B, VPS26C,
NFYB, RIOX2, ETNK2, PCSK7, RCOR1, MAPK9, ADD2, ARHGAP21, LARS1, TBXT, EMID1, NFKB1, DKK2, APP, MAP7, SHISA9, KCNH4, STARD13, CD164, ERRFI1, GATAD2B, UBE2J1, ATP1B1, CYRIB, VPS37A,
ST3GAL2, LPIN2, WDFY2, PI4K2A, WDFY1, PHLDA1, LHFPL4, SCAMP4, CDC42EP3, SYT1, CNBP, PSME3IP1, TMEM167A, ID2, RAB27B, MATN2, GLG1, NICN1, DUSP2, ZG16B, UBE2K, PRDX5, DDAH1, MTPN, TRA2B,
RETSAT, WASHC2A, USP45, FBXO28, LYPD3, HARS2, UTY, KHDC4, CLSPN, SP8, PLPPR5, UBE2B, PSTPIP2, CSDE1, TICAM2, SNRK, FHL3, CALM1, JMY, ALG9, FGF9, ZZZ3, TSPYL4, C1orf21, DIP2C,
CLMP, RALGDS, WNT2, FST, TP63, KCNMA1, HMGA2, TAL1, ZNF470, TEX261, FOSB, ZNF45, TPBG, SELENOT, SMCHD1, KCNB1, ZFAND5, NUFIP2, TRIM71, ELOVL7, CACNB2, CALD1, SNX2, TMEM26, TFCP2,
GPR85, MB21D2, SUV39H1, GRB10, NR2C2AP, RNF103-CHMP3, CHMP3, ZNF827, KIF16B, TNPO2, ZNF585A, CEP350, HNRNPU, GPR158, PDK4, DNAJB9, NUDT8, PDCD11, SAMD12, ERO1B, GALC, WSB2, TFDP2, LGALSL, HIVEP2,
FIGN, AHCYL1, CXADR, RCAN2, TAX1BP3, LAMP5, ARHGDIA, SLITRK4, OTP, NXN, PDE5A, ACER3, ATP2A2, MATR3, LGI3, SHANK2, C8orf44-SGK3, SGK3, FOXJ3, SCN1B, CTTNBP2NL, FAM13A, STRN3, AHDC1, CYLD,
SCN2A, JCAD, CDK19, RERE, STAM2, SCAI, GGA2, BBX, TCEANC2, ANKRD52, REEP2, DMRTB1, APPL1, SNPH, SGTB, GRHL1, ZBTB8A, TNKS, ATG7, GPX3, WNK1, ZMYM2, MYBL2, GNG2, SLC6A15,
LARP1, MFHAS1, FNDC5, SLC18A1, STK35, ETV1, PIAS3, BAIAP2L1, SOCS7, CAMK2N2, KHNYN, CELF3, USP31, AFF3, ENC1, KRT80, TMOD1, TNFAIP1, DCLRE1B, SPTBN1, SPECC1L, YOD1, LDLRAD4, PCARE, SH3PXD2A,
C5orf63, PTAR1, TMEM120B, ZEB2, SMAD4, TMEM181, SCARF2, TSHZ2, MTCL2, RASD2, CREBRF, KPNA1, RIMS1, ZNF516, NSUN4, VAX1, CSRNP1, HRH3, SBNO1, RIC1, PAQR8, CTDSPL2, SPOPL, WIPI2, SEMA5A,
ARHGEF39, GRK3, C11orf87, MEF2C, GIGYF2, GPX8, UBFD1, KCNA1, CNNM1, WASF2, ARNT, SRRM4, ZNF365, TBC1D24, ERCC4, FAM53B, ZDHHC15, ZNF618, PGRMC2, CTIF, NOL4L, ZER1, SNN, ACVR2B, OLFML2A,
C2orf69, MEF2D, ZNF148, ABHD2, PIK3R3, TEAD1, CALN1, FAM219A, CREBZF, FOXP2, UBL3, BTRC, RC3H1, LPGAT1, DCTN5, MTURN, GATC, ZFHX3, ELAVL3, TFAP2B, LIN7C, LGALS8, KCMF1, RORA, TNPO1,
ZDHHC3, SPRY3, ST7L, SAP30L, RAB8B, DGKE, TMED5, MAFG, MCTP2, TRIM25, NAV1, BSN, PPM1H, XYLT1, SERBP1, PTCH1, FBXL18, RBMS2, GDA, RNF169, CDK6, PLXNA2, AKT2, SYNRG, RIMKLA,
MLEC, TMEM213, VPS53, LIN28A, CYB561D1, KCNN3, PITPNM3, PRKAB2, RASSF2, FAXC

Gene list: hsa-miR-298
microRNA 298. microRNAs (miRNAs) are short (20-24 nt) non-coding RNAs that are involved in post-transcriptional regulation of gene expression in multicellular organisms by affecting both the stability and translation of mRNAs. miRNAs are transcribed by RNA polymerase II as part of capped and polyadenylated primary transcripts (pri-miRNAs) that can be either protein-coding or non-coding. The primary transcript is cleaved by the Drosha ribonuclease III enzyme to produce an approximately 70-nt stem-loop precursor miRNA (pre-miRNA), which is further cleaved by the cytoplasmic Dicer ribonuclease to generate the mature miRNA and antisense miRNA star (miRNA*) products. The mature miRNA is incorporated into a RNA-induced silencing complex (RISC), which recognizes target mRNAs through imperfect base pairing with the miRNA and most commonly results in translational inhibition or destabilization of the target mRNA. The RefSeq represents the predicted microRNA stem-loop. [provided by RefSeq, Sep 2009] (NCBI Entrez Gene Database, 100126296)
Link: http://www.targetscan.org/cgi-bin/targetscan/vert_70/targetscan.cgi?mirg=hsa-miR-298
